# extracellular region

Organism: Sus scrofa
Source: Gene Ontology annotations
Aspect: cellular component
Evidence codes: EXP inferred from experiment; HDA high-throughput direct assay; IBA biological aspect of ancestor; IDA direct assay; IEA electronic annotation; ISS sequence or structural similarity; TAS traceable author statement

The space external to the outermost structure of a cell. For cells without external protective or external encapsulating structures this refers to space outside of the plasma membrane. This term covers the host cell environment outside an intracellular parasite.

Genes annotated directly (43):
- ACAN (aggrecan): located in, TAS; IEA
- ACE (angiotensin I converting enzyme): is active in, IBA; IEA | located in, ISS; IEA
- ACRBP (acrosin binding protein): located in, IDA PMID:15955892; EXP PMID:8144514; IEA
- ALB (albumin): located in, IDA PMID:21147258; IEA
- APOA1 (apolipoprotein A1): located in, IDA PMID:12202492; IDA PMID:16530456; HDA (part of heart left ventricle) PMID:22261194; IEA
- BGLAP (bone gamma-carboxyglutamate protein): is active in, IBA | located in, EXP PMID:14586470; IEA
- C5 (complement C5): located in, EXP PMID:7372604; IEA
- C7 (complement C7): is active in, IBA | located in, EXP PMID:10878384; IEA
- CELA1 (chymotrypsin like elastase 1): is active in, IBA | located in, EXP PMID:4578945; EXP PMID:5415108; IEA
- CFD (complement factor D): is active in, ISS; IBA; IEA | located in, ISS; IEA
- CLU (clusterin): is active in, IBA | located in, IEA; ISS | colocalizes with, ISS
- CNTF (ciliary neurotrophic factor): is active in, IEA | located in, IEA; ISS
- CRH (corticotropin releasing hormone): is active in, IBA; IEA | located in, EXP PMID:3878520; IEA
- CTSB (cathepsin B): is active in, IBA | located in, HDA (part of heart left ventricle) PMID:22261194; IEA
- CTSD (cathepsin D): is active in, IBA | located in, HDA (part of heart left ventricle) PMID:22261194; IEA
- CTSK (cathepsin K): is active in, IBA | located in, IDA PMID:11082042; IEA
- DPEP1 (dipeptidase 1): located in, IDA PMID:11139399
- EVA1C (eva-1 homolog C): colocalizes with, IBA; IEA
- GAL (galanin and GMAP prepropeptide): is active in, IBA | located in, EXP PMID:1381832; EXP PMID:6197320; IEA
- GPR15LG (G protein-coupled receptor 15 ligand): located in, EXP PMID:28900043; IEA
- GSN (gelsolin): is active in, IBA | located in, IDA PMID:3023087; ISS; IEA
- HMGB1 (high mobility group box 1): located in, EXP PMID:32321806; EXP PMID:35632744; IEA
- IL21 (interleukin 21): located in, EXP PMID:15107555; IEA
- LCAT (lecithin-cholesterol acyltransferase): is active in, IBA | located in, EXP PMID:8820107; IEA; ISS
- LOC106510284 (apolipoprotein L3): located in, HDA (part of heart left ventricle) PMID:22261194; IEA
- MBL1 (mannose binding lectin 1): is active in, IBA | located in, EXP PMID:16480769; EXP PMID:16518621; IEA
- MINPP1 (multiple inositol-polyphosphate phosphatase 1): is active in, IBA; IEA
- NAXE (NAD(P)HX epimerase): located in, HDA (part of heart left ventricle) PMID:22261194; IEA
- NPC2 (NPC intracellular cholesterol transporter 2): located in, IDA PMID:10366780; IEA
- NPTXR (neuronal pentraxin receptor): located in, ISS
- P51524: is active in, IBA | located in, HDA (part of heart left ventricle) PMID:22261194; IEA
- PRL (prolactin): is active in, IBA | located in, IDA (part of ovarian follicle) PMID:24530842; IEA
- PTH (parathyroid hormone): is active in, IBA; IEA | located in, EXP PMID:4840833; IEA
- Q95JC9: located in, EXP PMID:16112392; IEA
- RBP4 (retinol binding protein 4): is active in, IBA | located in, EXP PMID:2340335; IDA PMID:9757135; IEA
- SCG5 (secretogranin V): located in, EXP PMID:6514132; IEA
- SCT (secretin): located in, EXP PMID:8618828; IEA; ISS
- SLPI (secretory leukocyte peptidase inhibitor): located in, EXP PMID:1547723; IEA; ISS | is active in, IBA
- SPINK1 (serine peptidase inhibitor Kazal type 1): located in, EXP PMID:5466061; EXP PMID:7169635; IEA
- TG (thyroglobulin): is active in, IBA | located in, IDA PMID:12387814; IEA; ISS
- THPO (thrombopoietin): is active in, IBA | located in, TAS; IEA; ISS
- TTR (transthyretin): is active in, IBA; IEA | located in, IDA PMID:21147258; IEA
- ZP3 (zona pellucida glycoprotein 3): located in, ISS

Genes annotated directly: located in, IEA (741):
A0A075B7I6, A0A286ZIM1, A0A286ZJZ7, A0A286ZKR7, A0A286ZLN6, A0A286ZMU4, A0A286ZQ00, A0A286ZSX6, A0A286ZT61, A0A286ZU07, A0A286ZUL8, A0A286ZUU1, A0A286ZY90, A0A287A3T6, A0A287A4N3, A0A287A7S8, A0A287AA42, A0A287ABX1, A0A287AE51, A0A287AJ12, A0A287AJS7, A0A287AK40, A0A287AKL0, A0A287AKW2, A0A287ALJ6,
A0A287ANU5, A0A287AP28, A0A287AP95, A0A287APG4, A0A287AS55, A0A287AU93, A0A287AUR4, A0A287AWQ8, A0A287AYC4, A0A287B5G0, A0A287BAB3, A0A287BDV3, A0A287BFR1, A0A287BH28, A0A287BHK5, A0A287BLH9, A0A287BMT4, A0A287BNX9, A0A287BRE1, A0A4X1TFD6, A0A4X1TT69, A0A4X1U0L9, A0A4X1VSG6, A0A5G2NLY0, A0A5G2Q7Q6,
A0A5G2Q8T1, A0A5G2R9V5, A0A8D0V7A2, A0A8D0YLA6, A0A8D1MSU2, A0A8W4F6C3, A0A8W4F6L3, A0A8W4F7N5, A0A8W4F807, A0A8W4FA34, A0A8W4FB70, A0A8W4FC67, A0A8W4FCL1, A0A8W4FCM3, A0A8W4FCQ0, A0A8W4FDG3, A0A8W4FDL4, A0A8W4FEE8, A0A8W4FEK6, A0A8W4FEL9, A0A8W4FEM1, A0A8W4FFK4, A0A8W4FGI9, A0A8W4FGK7, A0A8W4FGP6,
A0A8W4FHQ3, A0A8W4FHW7, A0A8W4FHY5, A0A8W4FI53, A0A8W4FJN0, A0A8W4FLJ3, A0A8W4FLY0, A0A8W4FMG3, A0A8W4FMI6, A0A8W4FMQ3, A0A8W4FNE8, A0A8W4FP70, A0A8W4FPE7, A0A8W4FQ38, A0A8W4FQP1, A1BG, A2ML1, ABCB6, ABHD15, ACP3, ACP5, ADAMTS13, ADAMTS15, ADAMTS20, ADAMTS3,
ADAMTS4, ADAMTS5, ADAMTSL2, ADAMTSL4, ADAMTSL5, ADCY10, ADGRB1, ADGRB2, ADGRE5, ADGRG1, ADNP, ADPGK, AEBP1, AFM, AFP, AGA, AGR2, AGRN, ANGPT4, ANGPTL1, ANGPTL3, ANGPTL5, ANGPTL6, APOA2, APOA4,
APOA5, APOB, APOC2, APOC4, APOH, APOL6, APOLD1, APOM, APOO, APOR, ARSG, ARSK, ASAH1, ATRN, AWN, AXL, B2M, B3GAT1, BAG6, BCHE, BMP3, BMP4, BMP5, BMPER, BPIFA2,
BPIFB1, BPIFB3, BSP1, BTBD17, BTC, C1QB, C2, C4BPB, C6orf120, CA11, CALCB, CALR, CALU, CASP1, CCDC126, CCDC40, CCK, CCL1, CCL11, CCL17, CCL20, CCL21, CCL24, CCL28, CD109,
CD163L1, CD34, CD44, CD63, CD74, CD9, CDH1, CDH13, CEACAM16, CEL, CEMIP, CFI, CFP, CGREF1, CHID1, CHSY1, CLCA1, CLPS, CLPSL2, CNP, COCH, COL10A1, COL11A2, COL1A1, COL20A1,
COL22A1, COL26A1, COL27A1, COL28A1, COL3A1, COL4A1, COL4A2, COL4A3, COL4A4, COL4A5, COL4A6, COL5A1, COL6A1, COL6A2, COL8A1, COL8A2, COMP, CORIN, CP, CPAMD8, CPHL1, CPN2, CPXM2, CRB1, CRELD2,
CRIM1, CRP, CRTAP, CRY2, CST11, CST6, CSTB, CTHRC1, CTRB2, CTRL, CX3CL1, CXCL10, CXCL11, CXCL14, CXCL2, CXCL9, CYB5D2, DAG1, DEFB1, DEFB110, DEFB113, DEFB114, DEFB115, DEFB116, DEFB119,
DEFB121, DEFB125, DEFB127, DEFB128, DEFB129, DEFB133, DHRS13, DIPK2B, DKKL1, DNAAF11, DNAAF2, DNAAF4, DNAJB11, DNASE1L2, DPP4, DPP7, DPT, DSC3, EBI3, ECM1, EFEMP1, EMID1, EMILIN1, EMILIN2, EMILIN3,
ENDOU, ENOX1, ENOX2, ENPP3, ENPP6, ENTPD5, EPDR1, EPHB2, ERAP1, ERBB3, ESM1, F13A1, F13B, F1RUS4, F1S7I1, F1S9H7, F1SA35, F1SG25, F1STC2, F1STC3, F2, F3, FAM174C, FAM237A, FAM24B,
FAP, FBLN1, FBLN2, FBLN7, FBN2, FCGBP, FGA, FGB, FGF8, FGFBP1, FGFBP3, FGG, FGL1, FGL2, FIBCD1, FIBIN, FJX1, FKBPL, FKRP, FN1, FNDC1, FNDC5, FSTL3, FUCA2, FURIN,
GALNT1, GALNT2, GALP, GARS1, GATD1, GBA1, GC, GDF15, GDF9, GGH, GHRH, GLA, GLB1, GLT1D1, GNLY, GNPTG, GPX5, GPX6, GRN, GSDMD, GUCA2A, GUCA2B, HHIP, HHIPL2, HJV,
HMCN1, HMCN2, HNRNPA2B1, HSD11B1L, HSPB6, HSPD1, HSPH1, HTRA1, HTRA3, I3L6U3, I3LBK0, I3LHD8, IBSP, IDE, IFI35, IFN-ALPHA-13, IFN-ALPHA-17, IFN-ALPHA-4, IFN-ALPHA-9, IFN-ALPHAOMEGA, IFN-DELTA-11, IFN-DELTA-3, IFN-DELTA-4, IFN-DELTA-5, IFN-DELTA-7,
IFN-DELTA-8, IFN-DELTA-9, IFN-OMEGA-6, IFNA1, IFNK, IGFBP6, IGHM, IL16, IL17B, IL17C, IL17D, IL17F, IL17RB, IL1R1, IL1R2, IL22RA2, IL25, IL33R, IL4I1, INSL6, ISG15, ISLR, ISM1, ITGBL1, ITIH1,
ITIH2, ITIH3, ITIH4, ITIH5, JAM3, JCHAIN, K7GS84, KARS1, KCP, KITLG, KRTDAP, LAG3, LAMA1, LAMA5, LAMB1, LAMP2, LBP, LCN2, LEAP2, LGALS3, LGALS3BP, LGALS4, LGI2, LGI3, LIFR,
LIPI, LMAN2, LOC100125542, LOC100156062, LOC100156325, LOC100157354, LOC100512212, LOC100515578, LOC100515765, LOC100516039, LOC100517145, LOC100519023, LOC100521232, LOC100522849, LOC100523770, LOC100523945, LOC100524130, LOC100524300, LOC100524479, LOC100524679, LOC100524786, LOC100525099, LOC100525396, LOC100621820, LOC100627089,
LOC100737419, LOC100739218, LOC100739644, LOC102166306, LOC106504199, LOC106506206, LOC110258535, LOC110258579, LOC110259164, LOC110259249, LOC110259250, LOC110259711, LOC110261265, LOC110261536, LOC396905, LOC404703, LOC692190, LRRC17, LY6G5C, LYZL4, MAN2B1, MANF, MATN1, MATN2, MATN3,
MATN4, MBTPS1, MCT7, MDK, MEGF6, MEP1A, MERTK, MFAP2, MFAP5, MGAT4A, MGAT5, MGP, MIA, MLN, MMP12, MMP8, MSLN, MSMB, MTCL1, MTCL2, MTCL3, MUC2, MUC5AC, MUC6, NAMPT,
NDNF, NDP, NELL2, NENF, NGRN, NMI, NMU, NOTCH2, NOTCH3, NPB, NPS, NPW, NRG1, NRG2, NRN1L, NRP1, NSUN2, NTN3, NTN5, NTS, NUCB1, NUCB2, NUDT9, NXPH1, NXPH2,
NXPH3, NXPH4, OAS1, OC90, ODAD4, OLFM2, OLR1, OOSP3, ORM1, OSM, OTOG, OTOGL, P00999, P04416, P12021, P24020, P26322, P83106, PAEP, PAG6, PAMR1, PAPLN, PCDH12, PCOLCE, PCOLCE2,
PCSK5, PCSK6, PDCD6IP, PDGFA, PDGFRL, PDIA3, PDIA4, PDYN, PECAM1, PENK, PGA5, PGB, PGC, PGK1, PGLYRP4, PKHD1, PLA2G10, PLA2G12A, PLA2G12B, PLA2G2A, PLA2G2C, PLA2G2D, PLA2G2E, PLA2G2F, PLA2G3,
PLA2G5, PLA2G6, PLA2G7, PLA2R1, PLAC1, PNLIPRP1, PNLIPRP3, PNOC, PPAG3, PRADC1, PRF1, PROK1, PROK2, PRRG2, PRRG3, PRSS12, PRSS22, PRSS23, PRSS35, PRSS53, PRSS54, PSAPL1, PSP-I, PSP-II, PTH2,
PTHLH, PTI, PTP, PTPRZ1, PYCARD, PZP, Q29078, QPCT, QRFP, QSOX1, RARRES2, RBP3, RETNLB, RFX3, RLN2, RLN3, RNASE1, RNASE10, RNASE12, RNASE9, RNPEP, RSPO4, S100A12, S100A13, S100A4,
S100A8, S100A9, SAA3, SCART1, SCG3, SCGB1C1, SCGN, SCPEP1, SDC1, SDF2, SDF2L1, SEMA3B, SEMA3F, SEMA3G, SERPINB6, SERPINC1, SERPINF2, SERPINH1, SFTPB, SFTPC, SLIT2, SLIT3, SMPD3, SMPD5, SMPDL3B,
SORL1, SOSTDC1, SPAG11B, SPAG17, SPARC, SPARCL1, SPATA20, SPINK2, SPINK4, SPINK9, SPINT1, SPMI, SPN, SPOCK1, SPP2, SRGN, SRPX2, SSC5D, SSPO, ST14, ST3GAL1, ST3GAL2, ST6GAL1, ST8SIA4, STC1,
STX2, STX4, SVEP1, TBC1D15, TCTN1, TECTA, TEK, TFPI, TFRC, THBS1, THBS2, THBS3, THBS4, TIMP2, TIMP4, TINAGL1, TMEM98, TMPRSS11A, TMPRSS11B, TMPRSS11D, TMPRSS11E, TMPRSS11F, TMPRSS2, TMPRSS4, TMPRSS6,
TMX1, TNC, TNFRSF11B, TNFRSF1A, TNR, TNXB, TP23, TREM2, TSKU, TUB, TULP2, TULP3, TXN, UCN, USH2A, UTP11, UTS2B, VASH1, VASN, VCAN, VIP, VMO1, VNN3, VSTM2A, VSTM2L,
VSTM4, VTN, VWA1, VWA2, VWA7, VWCE, WFDC1, WFDC3, WFDC8, WNT4, WNT7B, XYLT1, XYLT2, ZNF653, ZPBP, ZPBP2

Genes annotated directly: is active in, IBA; IEA | located in, IEA (18):
- ACE2 (angiotensin converting enzyme 2)
- ADM2 (adrenomedullin 2)
- CBLIF (cobalamin binding intrinsic factor)
- CCL22 (C-C motif chemokine ligand 22)
- CXCL8 (C-X-C motif chemokine ligand 8)
- GDF2 (growth differentiation factor 2)
- HAMP (hepcidin antimicrobial peptide)
- IL19 (interleukin 19)
- IL2 (interleukin 2)
- IL33 (interleukin 33)
- IL9 (interleukin 9)
- NRTN (neurturin)
- PGLYRP1 (peptidoglycan recognition protein 1)
- PSPN (persephin)
- TCN2 (transcobalamin 2)
- TGFA (transforming growth factor alpha)
- UCN2 (urocortin 2)
- UMOD (uromodulin)

Genes annotated directly: is active in, IBA | located in, IEA (537):
LOC100737904, SPAI-2, CPXM1, C8A, INHBB, NELL1, K7GRW4, SFRP1, KAZALD1, SERPINA3-2, TNFSF13, ADM5, PLA2G15, TLL2, GAST, CCN6, FASLG, CTSL, IL26, CDSN, LTA, SCGB3A1, F12, LOC100626378, CHRDL1,
LCN9, SERPINB7, MASP1, CCL14, EPO, SEMA3A, A0A287B046, IHH, INHBC, SERPING1, SERPIND1, CBLN4, VGF, CHGB, HPX, A0A287B396, C1QL3, CCL27, CTRC, WNT5A, PIP, PAPPA, WNT10B, SERPINB2, SERPINB8,
PON2, SCUBE3, LOC110258310, FSTL1, C1QL2, LALBA, MELTF, NBL1, LOC396842, AZU1, LOXL4, LOC102163838, IL20, LOC110257188, SCG2, UMODL1, ELSPBP1, C1RL, NPG1, CCN3, NPG5, CA6, PTX3, HABP2, PI16,
LOXL2, TAFA5, IL7, WNT1, KLK7, CSF1, CCL19, SFRP5, LIPH, KLK6, NPG2, GDNF, IFN-ALPHA-1, AVP, METRNL, FGF9, ASPN, CCL25, FAM20C, GAS6, PLA1A, DBH, SEMA3C, IFN-OMEGA-5, FGF6,
KLK8, SERPINB5, LOC100523177, MMP14, CHRD, C1QTNF4, CTSZ, FETUB, LOC110257049, LOC102161030, IFN-OMEGA-2, SERPINB9, LOC106504546, CER1, WFIKKN1, CREG2, AMCF-II, TAFA1, ITLN2, WNT3, LOC396685, FSTL5, UTS2, P15175, LOC100518801,
CHIA, CRISP3, CRISP1, CLUL1, CPB2, RSPO3, SERPINA11, CTSS, CKLF, BGN, GDF10, DRAXIN, LOC100520680, FAM3B, SERPINA5, INSL3, EPPIN, PRRG4, GPC1, TFF2, RSPO1, P12069, LEFTY2, GDF6, LOC110255221,
LOC100153783, CRISPLD2, EGFL8, TAC1, LOC396700, OLFML3, CILP, CREG1, WIF1, CRHBP, A0A287AT48, FLRT3, SCGB3A2, PRRG1, HEXA, FGF4, GPHA2, TLL1, IL27, PON1, SCGB1D1, GLIPR2, A0A5G2RD16, TFPI2, IFN-DELTA-6,
CCL4, BMP8A, EDA, OLFM1, SERPINB13, C1QTNF1, A0A287AWM1, CBLN2, P49879, C1QTNF7, BSPH1, GPHB5, C1QTNF5, TFF3, ENPP1, SHH, GKN2, F11, SERPINB10, C1R, TINAG, SPINK14, MMP9, LOC100736951, LOC110255184,
FGF2, DIPK2A, OLFM4, CORT, WAP-3, OTOL1, SFRP2, PI3, SERPINA4, NPG3, GNRH2, SCGB1A1, VCAM1, DKK4, LOC100626020, C1QC, GLIPR1, MMP19, PCSK1, IL28B, LOC110261636, MASP2, FLRT2, A0A5G2QHB7, KLKB1,
F1SCC9, IL13, ENG, LOC100522569, WNT8B, INHBE, VWC2L, EREG, FNDC4, CRSP3, C1QTNF12, P00761, LIF, MPO, SERPINE1, IFN-ALPHA-8, HRG, SCGB2A2, SFRP4, GZMM, LOC110255300, HFE, IL24, NTF4, PR39,
CSN1S2, IL22, SERPINF1, C4A, MST1, SERPINA7, C1QL1, CD5L, PYY, WFIKKN2, NRG3, IL34, FRZB, LPO, C1QTNF6, SERPINB11, SERPINE2, PI15, GLDN, GP2, LOC110258309, ODAM, LOXL1, BMP6, LOC396563,
LGI1, BMP10, TAFA3, WNT11, LOC110261633, STC2, IL29, APCS, PRSS37, ENPP2, WNT5B, TECTB, IFNE, PMAP-36, TNFSF11, SERPINI2, A0A4X1TMD3, SULF2, GKN3, LHB, SMPD1, A0A8W4F7R3, LOC100624628, LOXL3, LOC146405819,
PPT1, HBEGF, FGF23, FAM3C, KLK15, PCSK1N, TNFSF12, OLFML2B, PROC, SOST, ELANE, SEMA4D, TAFA4, WNT9A, LOC100736733, F1SCC7, CXCL13, BMP1, WNT6, CHRDL2, CCN5, AGT, PRSS58, DMKN, GIP,
KLK11, LIPC, TFF1, SELP, DKK3, C1QL4, LOC110260310, A0A287AKL9, TF, FSTL4, TWSG1, F1SG30, R3HDML, CCN1, NPG4, BMP15, LOC100513961, FGF18, WNT10A, LOC100155760, LOC110261434, A0A286ZXF4, AGGF1, A0A8W4FJ20, VWC2,
CCN4, RSPO2, RETN, PDGFD, PPBP, FGF5, VEGFC, SEMA3D, PCSK9, CPQ, C8B, PRSS33, CHI3L2, LOC102159510, LOC110255228, SPAG11, C6, MSMP, EDN1, WNT3A, DHH, CLEC11A, WNT8A, MZB1, GH1,
IGFBPL1, IFN-ALPHA-10, LOC110258312, TCN1, TSHB, LOC110261637, WNT16, BMP2, LOC110258578, KNG1, GZMA, EDN3, NODAL, XDH, IFNB1, GLIPR1L1, GREM2, LOC100158011, CRISP2, TNF, OLFM3, P16708, SULF1, FLRT1, DKK1,
BPIFC, SPINK5, LOC100620374, LOC100520832, SERPINI1, HGFAC, LOC110258651, BMP7, FGF10, CPSF6, CSN2, NICOL1, PMAP37, VEGFD, WFDC10B, FAM3A, NAPSA, BPI, K7GLE5, SERPINA1, SAL1, C9, KLK5, EGFL7, VEGFB,
ARTN, ERFE, GPX3, A0A5G2RAF6, GDF5, LYPD8, MEP1B, C1S, SERPINA6, S100B, UABP-2, I3LUB6, F1SRS1, IFN-OMEGA-7, P12067, REN, LOC100516302, GPLD1, LOC100302368, SERPINB12, XCL1, PODN, A0A286ZYZ5, F5, A0A287B8V2,
DKK2, WNT2B, PLBD1, IFN-ALPHA-15, LOC110260309, WFDC5, COLEC10, METRN, FGF17, CLCF1, ECRG4, LYZ, CPA2, LIPG, WNT7A, EDN2, MMP2, PXDN, NEPN, RS1, IGFALS, SCUBE1, GDF11, DMBT1, SPINK7,
FGF19, SMPDL3A, RNF121, LOC100524517, CCL16, PKDCC, FGF7, C1QTNF2, F7, PDGFB, CPN1, TNFAIP6, PDGFC, IGFBP7, LOC100510975, GREM1, SERPINE3, PLTP, IGSF10, LOC100512873, GDF7, ICAM1, LOC100156936, COLEC11, A0A4X1W6J7,
GDF3, SEMA3E, LOC110258323, APLN, WNT9B, CHIT1, LGI4, A0A287AZ32, LOC102159373, A2M, F1SG31, CRSP-2, H2BC11, SPX, CCL26, RNLS, F10, PROS1, PGLYRP3, ADIPOQ, C1QTNF8, SLIT1, PLAT, CTF1, GUSB,
WNT2, CST7, CRISPLD1, WAP, P81245, PGLYRP2, WFDC2, CSN3, FAM20A, A0A5G2RMR0, PMAP-23, F1S983

Genes annotated directly: is active in, IBA (163):
A0A286ZLI7, A0A287A642, A0A287AEX0, A0A287B199, A0A287B6K9, A0A287BA94, A0A287BLF6, A0A5G2QZ01, A0A5G2R2P2, A0A5G2REG7, A0A5G2RG11, A0A8D0Z2X8, A0A8W4FA99, A0A8W4FF75, A0A8W4FFD2, ACHE, ADAM15, ADAM9, ANPEP, ASTL, AZGP1, BRICD5, CD1.1, CD1B, CD1D,
CD1E, CD46, CFC1, CFH, CILP2, CKB, CLEC18, CLEC3A, COL6A3, CPA6, CPD, CPM, CPO, CST8, CTSC, CTSF, CTSO, CTSW, CXCL16, DDT, ENPEP, EPCAM, ERN1, F1S004, F1S342,
F1SGR9, F1SGS2, FAM151A, FAM151B, FGF16, FGF20, FGF3, FLT3LG, FMOD, FZD10, FZD9, GIPC3, GLIPR1L2, GPC2, GPC3, GPC4, GPC5, GPC6, GZMB, H1-3, H2BC18, H2BC21, H2BC26, H2BC5, H2BC8,
HEXB, HGF, HILPDA, I3L7Z2, I3LDA9, I3LLP2, I3LP35, I3LSA5, ICAM2, ICAM3, ICAM4, ICAM5, K7GLG1, K7GLM8, K7GLN3, KERA, KLK1, KLK10, KLK12, KLK14, KLK9, LCN12, LOC100153854, LOC100154047, LOC100155267,
LOC100511607, LOC100512146, LOC100512920, LOC100515049, LOC100521743, LOC100521998, LOC100626428, LOC100736569, LOC100737180, LOC102160290, LOC106508817, LOC110258046, LOC110259943, LOC110260932, LOC110260995, LTB, LUM, LVRN, LXN, MMP11, MMP13, MMP15, MMP16, MMP17, MMP23,
MMP24, MMP25, MMP28, MMP7, MOXD1, MOXD2, NID2, NPFF, OIT3, OMD, OVGP1, P00752, PAM, PAPPA2, PGF, PLBD2, PODNL1, PRELP, PRSS2, PRSS55, PRSS56, PRSS57, PRTN3, QSOX2, RARRES1,
S100A14, SELE, SPINT3, TACSTD2, TAFA2, TPO, TRHDE, ULBP1, UPTI, VWDE, WFDC10AL, ZG16B, ZPLD1

Genes annotated directly: located in, IEA | is active in, IBA (16):
AHSG CCL5 CCL8 CSF3 CSN1S1 F8 HP IFN-DELTA-2 IGFBP4 IL15 KLK13 LTF MFGE8 NTF3 OBP2B PLG

Genes annotated directly: is active in, IBA | located in, IEA; ISS (66):
RNASE4 BPIFA1 NGF IGFBP2 LPL CCL3L1 IL1RN FSHB GHRL OXT IL5 INS MBL2 FGF1 PNLIP RNASET2 SST CARTPT IL1A TGFB1 CCL2 IL10 VEGFA CHI3L1 CHGA
CPB1 NPPB IFNG AMH PPY NPPA GCG C1QA IL1B OLFML2A GNRH1 DEFB4A PSAP IL6 IL18 MSTN IGF2 DCN GKN1 CCN2 POMC C3 ADM ASIP CSF2
ADA2 SERPINB1 INHBA INHCA TGFB2 LOX PTGDS F9 INHA RNASE6 TGFB3 FBN1 PLAU AGRP CKM IGFBP3

Genes annotated directly: located in, IEA; ISS (37):
- ANGPT1 (angiopoietin 1)
- ANGPT2 (angiopoietin 2)
- ANXA1 (annexin A1)
- APOC3 (apolipoprotein C3)
- APOE (apolipoprotein E)
- APP (amyloid beta precursor protein)
- CALCA (calcitonin-related polypeptide alpha)
- CD163 (CD163 molecule)
- CFB (complement factor B)
- CGA (glycoprotein hormones, alpha polypeptide)
- DAO (D-amino acid oxidase)
- DNASE1 (deoxyribonuclease 1)
- ERO1A (endoplasmic reticulum oxidoreductase 1 alpha)
- FCN1 (ficolin (collagen/fibrinogen domain containing) 1)
- FCN2 (ficolin 2)
- HYAL1 (hyaluronidase 1)
- HYAL3 (hyaluronidase 3)
- IAPP (islet amyloid polypeptide)
- IGF1 (insulin like growth factor 1)
- IL12A (interleukin 12A)
- IL17A (interleukin 17A)
- IL6R (interleukin 6 receptor)
- ITM2B (integral membrane protein 2B)
- LEP (leptin)
- MAN2B2 (mannosidase alpha class 2B member 2)
- NPC1 (NPC intracellular cholesterol transporter 1)
- NTN1 (netrin 1)
- PIGR (polymeric immunoglobulin receptor)
- PLA2G1B (phospholipase A2 group IB)
- SAA2 (serum amyloid A-2 protein)
- SAA4 (serum amyloid A-4 protein)
- SNCA (synuclein alpha)
- SOD1 (superoxide dismutase 1)
- TGFBI (transforming growth factor beta induced)
- TIMP1 (TIMP metallopeptidase inhibitor 1)
- TPT1 (tumor protein, translationally-controlled 1)
- VWF (von Willebrand factor)

Genes annotated directly: is active in, IEA | located in, IEA (18):
- ADCYAP1 (adenylate cyclase activating polypeptide 1)
- ALKAL1 (ALK and LTK ligand 1)
- ALKAL2 (ALK and LTK ligand 2)
- CRLF1 (cytokine receptor like factor 1)
- CXCL12 (C-X-C motif chemokine ligand 12)
- EGF (epidermal growth factor)
- HPSE (heparanase)
- IL11 (interleukin 11)
- IL12B (interleukin 12B)
- IL23A (interleukin 23 subunit alpha)
- IL4 (interleukin 4)
- MMRN1 (multimerin 1)
- NPPC (natriuretic peptide C)
- NPVF (neuropeptide VF precursor)
- NRG4 (neuregulin 4)
- SOD3 (superoxide dismutase 3)
- TAC3 (tachykinin precursor 3)
- TRH (thyrotropin releasing hormone)

Genes annotated directly: is active in, IEA (7):
- ABCC6 (ATP binding cassette subfamily C member 6)
- ANKH (ANKH inorganic pyrophosphate transport regulator)
- CASP7 (caspase 7)
- CNDP1 (carnosine dipeptidase 1)
- CNTFR (ciliary neurotrophic factor receptor)
- EPGN (epithelial mitogen)
- SAMD1 (sterile alpha motif domain containing 1)

Genes annotated directly: located in, IEA; ISS | is active in, IBA (7):
CD40LG FST IGFBP1 IGFBP5 NPY PCSK2 SFTPA1

Genes annotated directly: located in, ISS; IEA (19):
PGRMC1, AMBP, TGFBR3, CBLN1, APOD, IFI30, CD59, HMGB2, TUFT1, CRYAB, EFNA1, ANGPTL4, SDC4, HSPA1A, GHR, AOC1, GPI, PPIA, LGALS1

Genes annotated directly: is active in, IBA | located in, ISS; IEA (15):
- AMY2 (amylase, alpha 2B (pancreatic))
- ANG (angiogenin)
- BDNF (brain derived neurotrophic factor)
- CELA2 (chymotrypsin like elastase 2)
- CLEC3B (C-type lectin domain family 3 member B)
- CPA1 (carboxypeptidase A1)
- CTSH (cathepsin H)
- CTSV (cathepsin V)
- GRP (gastrin releasing peptide)
- MIF (macrophage migration inhibitory factor)
- NMB (neuromedin B)
- PNLIPRP2 (pancreatic lipase related protein 2)
- PTN (pleiotrophin)
- SFTPD (surfactant protein D)
- SPP1 (secreted phosphoprotein 1)

Further genes annotated to more specific terms (191):
COL14A1, LAMC3, SNAPIN, MFAP4, SRI, LAMA2, SCNN1G, EGFLAM, H2AC6, A0A8W4F8U6, PLAA, TGM2, CD86, LTBP2, ECM2, ACY1, SNED1, RAP2B, ADAMTS10, COL17A1, PROM1, EFEMP2, PMEL, COL9A1, COL6A5,
EPCIP, HSPA4, LAMB4, IMPG2, CRELD1, LAMC2, MMP3, ENAM, AQP2, RHOA, LTBP1, RAB5B, ZAN, ELN, ADAMTS7, COL23A1, ZP4, LOC102158609, MMP27, ADAMTS18, AQP1, IMPG1, SPOCK3, COL16A1, SCNN1B,
SLC12A3, COL18A1, NYX, TFIP11, A0A8W4FJA1, SMOC1, HAPLN3, CD93, PLOD1, SCARA3, ITGA2B, AHNAK, XPNPEP2, UCMA, CD47, FBN3, CLIC3, ACTG1, ADAMTS2, PHOSPHO1, TNN, SPON1, ENTPD1, ALDOA, LAMB2,
COL21A1, MFAP1, MEGF11, ADAMTS14, YBX1, ADAM11, SPOCK2, CYLC2, OGN, ANXA5, SMOC2, OPTC, ARRDC1, FREM2, COL11A1, CCDC80, MMP1, PKHD1L1, HAPLN1, A0A8W4FCZ3, HAPLN4, LAMC1, EPYC, HAPLN2, A0A286ZJL9,
COL6A6, HAS2, ADGRB3, AMELX, COL5A3, PLOD3, TIMP3, ADAMTS8, LRIT1, FRRS1, PCYOX1, COL19A1, HSPA8, DICER1, SELENOS, LTBP3, MEGF9, COL15A1, NCAN, BCAN, ADAMTS6, SNX18, COL24A1, SERAC1, FREM1,
LTBP4, SLC9A3, THSD4, SPON2, POSTN, GLG1, PKD1, GFOD2, ADAMTSL3, VIT, LAMA3, DMP1, FBLN5, COL9A2, RAB11A, CCIN, HPSE2, MMRN2, SCNN1A, GPRC5A, CA4, PLOD2, HSPG2, NTN4, MMP20,
RELN, ZP2, F1SE78, REELD1, CCBE1, FRAS1, ADAMTS9, SLC2A4, COL7A1, NID1, RAB4A, HEXD, P3H2, ADAMTS19, EFNA5, LAMA4, CD274, AMTN, NAGLU, GPRC5D, ALDH3A1, ANXA2, EGFL6, ADAMTS1, SORD,
ENTPD2, COL12A1, COL1A2, GPRC5B, LAMB3, RNH1, PROM2, CHADL, A0A5G2QXT5, CD81, CYLC1, ALDH1A1, C22orf39, A0A8W4FC15, AP3B1, COL9A3

Identifier: GO:0005576
Synonyms: extracellular
Parent terms: is a cellular anatomical structure
Child terms with annotated genes: external encapsulating structure (327); hyaluranon cable (1); synaptic cleft (18); extracellular organelle (79); mucus layer (2); blood microparticle (6); extracellular protein-containing complex (103)
